Organism: Homo sapiens
Source: Enrichr library GO Biological Process 2026
Set type: genes annotated to a Gene Ontology biological process
Resource: http://www.geneontology.org/

Genes (31):
APOD RELA HMOX1 PSG9 PRKCA NLRP7 EXTL3 STAT3 JAK2 SIRPA MACIR F2 CHRNA7 ABCD1 ABCD2 TREM2 PYCARD NFKB1 PDCD4 ZFP36 PPARA IKBKB CUEDC2 ZC3H12A APPL2
NLRC3 ADCY7 LILRB4 CHID1 MEFV NFKBIA

Gene list: Negative Regulation of Cytokine Production Involved in Inflammatory Response (GO:1900016)
